Organism: Homo sapiens
Source: HGNC gene groups

Anoctamins (10):
- ANO7 (anoctamin 7)
- ANO9 (anoctamin 9)
- ANO5 (anoctamin 5)
- ANO6 (anoctamin 6)
- ANO2 (anoctamin 2)
- ANO3 (anoctamin 3)
- ANO1 (anoctamin 1)
- ANO10 (anoctamin 10)
- ANO4 (anoctamin 4)
- ANO8 (anoctamin 8)

Bestrophins (4):
BEST1, BEST2, BEST3, BEST4

Gene group: Chloride calcium-activated channels
Identifier: HGNC group 301
Parent terms: subgroup of Chloride channels
Child terms with annotated genes: Anoctamins (ANO) (10); Bestrophins (BEST) (4)
